Gene set: Neonatal Early-Onset Sepsis
Species: Homo sapiens
Database: Harmonizome dataset DisGeNET Gene-Disease Associations
Link: https://www.disgenet.org/browser/0/1/0/C1096452
Set type: disease
Association: gene-disease associations curated from genetic association studies
Measurement: genetic association by data aggregation from genome-wide association and other genetic association studies

Genes (12):
CD14, CRP, CSF3, CXCL8, HAMP, HP, HPR, ICAM1, IL17D, IL27, IL6, TNF
